GO term: positive regulation of protein neddylation
Species: Rattus norvegicus
Database: Gene Ontology annotations
Description: Any process that activates or increases the frequency, rate or extent of protein neddylation.
Identifier: GO:2000436
Synonyms: positive regulation of RUB1-protein conjugation
Parent terms: is a positive regulation of protein modification by small protein conjugation or removal; is a regulation of protein neddylation
Regulates: positively regulates protein neddylation
Aspect: biological process
Evidence codes: IBA biological aspect of ancestor; IEA electronic annotation; ISO sequence orthology; ISS sequence or structural similarity

Genes annotated directly (5):
- Dcun1d2 (defective in cullin neddylation 1 domain containing 2): involved in, IEA; ISO
- Dcun1d1 (defective in cullin neddylation 1 domain containing 1): involved in, IBA; IEA; ISO
- Dcun1d4 (defective in cullin neddylation 1 domain containing 4): involved in, IBA; ISO
- Dcun1d3 (defective in cullin neddylation 1 domain containing 3): involved in, ISS; IBA; IEA; ISO
- Dcun1d5 (defective in cullin neddylation 1 domain containing 5): involved in, ISS; IBA; ISO
